Organism: Sus scrofa
Source: Gene Ontology annotations
Aspect: molecular function
Evidence codes: IEA electronic annotation; ISS sequence or structural similarity

Genes annotated directly (1):
- HMGB1 (high mobility group box 1): enables, ISS

Genes annotated directly: enables, IEA (5):
ABL1, BLM, NEIL3, RECQL4, WRN

GO term: bubble DNA binding
Binding to DNA segment that contains a bubble. A bubble occurs when DNA contains a region of unpaired, single-stranded DNA flanked on both sides by regions of paired, double-stranded DNA.
Identifier: GO:0000405
Parent terms: is a DNA secondary structure binding
